Set: vernal conjunctivitis
Species: Homo sapiens
Database: Harmonizome dataset DISEASES Text-mining Gene-Disease Association Evidence Scores
Set type: disease
Association: gene-disease associations from automated text-mining of biomedical literature
Measurement: association by text-mining

Genes (12):
NBPF1 MS4A2 LTF TSPO CMA1 TF CD79A POMC IL4 LYZ B2M ACP3
